SALL4 28974232 ChIP-Seq Mouse BoneMarrow Leukemia
Mus musculus, Enrichr library ChEA 2022

Study: PMID:28974232
Set type: target genes near binding peaks of a transcription factor in ChIP experiments
Resource: https://maayanlab.cloud/chea3/

Genes (352):
Acot4, Adam12, Adam33, Adarb1, Afap1l1, Afg2a, Aftph, Ahdc1, Amd1, Ap1g2, Apba2, Arhgap12, Arhgef17, Arid1a, Arl8b, Atp1a3, Atp6v1g1, Bahcc1, Bcl11b, Bmp7, Brd4, Brf1, Cacna1s, Cadm1, Camkv,
Cand2, Canx, Casz1, Cbx2, Ccdc177, Ccdc60, Ccdc71l, Cdr2l, Cebpa, Cerk, Cgn, Cirsr, Clstn1, Cnot2, Cog8, Colec12, Commd2, Cpe, Cpeb3, Cryba2, Cspg5, Cul9, Cyb561, Cyp4b1, Cys1,
Ddit4l, Ddx6, Dgat1, Dido1, Dlx2, Dlx5, Dnaaf2, Dnajc30, Dqx1, Dyrk1a, E2f6, Ece1, Edem1, Efcab12, Egln1, Egr4, Ehbp1, Ehf, Elf1, Elf2, Elfn2, Emx2, Epha8, Ephx3, Esrp1,
Ets2, Evl, Evx2, Eya4, Fam114a1, Fam184b, Fam20a, Fam221a, Farp1, Fbrs, Fbxo41, Fbxo46, Fev, Fgf12, Fgfrl1, Fitm2, Flt3, Foxd2, Foxd4, Foxe3, Foxf1, Foxg1, Frat1, Gata6, Gatad1,
Gfra4, Gle1, Gng10, Gpr137c, Gpr153, Gpr158, Gramd1c, Grem1, Grik2, Grik5, Heatr5b, Hecw2, Hes3, Hint1, Hipk3, Hivep2, Hmx3, Hnrnpk, Cpd, Hoxa10, Hoxa11, Hoxa13, Hoxa9, Hoxd10, Hoxd11,
Hoxd12, Hoxd13, Htra3, Ibtk, Id2, Igf1r, Igfbp7, Igfbpl1, Igsf3, Ikzf3, Ina, Irx5, Jag2, Jmjd6, Jph4, Kcnip3, Kcnj12, Kif13a, Kif9, Kl, Klf13, Lamb1, Lap3, Lasp1, Lbx1,
Letm1, Lhx3, Lig3, Tbx1, Lpin1, Lpp, Lrp2, Lrp8, Lrrc7, Lypd6, Lyrm7, Macrod2, Maml1, Map3k10, Marcks, Mcat, Mcmbp, Mdfic, Mdga1, Med28, Meis1, Mettl23, Mfsd11, Msi1, Msl2,
Mtcl2, Mtus2, Myh14, Mzb1, Nae1, Ncapg, Nefl, Neo1, Neurog2, Nf1, Nfe2l2, Nfyb, Nhlh1, Nhlrc3, Nip7, Nkx2-3, Nos1ap, Npas1, Nploc4, Nsmce2, Nt5c2, Ntn1, Ntng2, Nudt14, Olfm2,
Osr2, Ostm1, Otp, Otx1, P2ry6, Paip1, Pax7, Pcdh1, Pcdh7, Pcdhga1, Pcdhga10, Pcdhga2, Pcdhga3, Pcdhga4, Pcdhga5, Pcdhga6, Pcdhga7, Pcdhga8, Pcdhga9, Pcdhgb1, Pcdhgb2, Pcdhgb4, Pcdhgb5, Pcdhgb6, Pcdhgb7,
Pcgf1, Pde6g, Pde8a, Pdf, Pdgfa, Pdgfb, Pex6, Pex7, Pi4k2b, Pik3c2b, Pik3cd, Pitx1, Pja2, Plcl2, Plxna2, Pnn, Pole2, Pou2f2, Ppm1h, Ppp2r5d, Prdm8, Prob1, Proser1, Prr14, Ptk7,
Pus7, Pxmp4, Qsox2, Radil, Raly, Ranbp17, Rap1gds1, Rasal2, Rasef, Rbmxl2, Rbpms2, Rgma, Rint1, Rmi1, Rnf145, Rnf2, Rnf220, Rpl32, Rras2, Rsrc1, Rtf1, Rtn3, Cabp1, Scaf4, Scrn1,
Scrt1, Sdk2, Sec23ip, Sel1l2, Septin11, Serbp1, Setd2, Wbp4, Sgsm1, Sh3pxd2a, Shank1, She, Shh, Shox2, Skor2, Slc30a9, Slc35d3, Slc39a10, Slc45a3, Slc46a2, Slc8a3, Smarcc1, Smo, Snrnp40, Snx30,
Sox1, Sox12, Sp9, Spata24, Spats2, Speg, Spen, Sphk1, Sptan1, Sptbn4, Srf, Srgap3, Srsf2, St6gal2, Stau1, Stk31, Susd4, Tal1, Tcf7l1, Tldc2, Tlx2, Tlx3, Tmed6, Tmem200c, Tmem64,
Tmem65, Top2b, Trank1, Trappc6b, Treml2, Trim71, Tsnax, Tspan10, Tspan9, Tspo, Ttc6, Ttc9b, Tug1, Txndc16, Ube2d4, Ube2o, Ulk2, Uncx, Usp44, Vps37d, Vps4a, Wnt7b, Yipf4, Zcchc17, Zdhhc23,
Zmynd8, Zpbp2
